GO term: positive regulation of enamel mineralization
Species: Sus scrofa
Database: Gene Ontology annotations
Description: Any process that activates or increases the frequency, rate or extent of enamel mineralization, the deposition of calcium salts in tooth enamel.
Identifier: GO:0070175
Parent terms: is a positive regulation of tooth mineralization; is a regulation of enamel mineralization
Regulates: positively regulates enamel mineralization
Aspect: biological process
Evidence codes: IBA biological aspect of ancestor; IEA electronic annotation

Genes annotated directly (4):
- AMTN (amelotin): involved in, IEA; IBA
- CFTR (CF transmembrane conductance regulator): involved in, IEA
- ENAM (enamelin): involved in, IBA
- ODAPH (odontogenesis associated phosphoprotein): involved in, IBA; IEA
